Organism: Homo sapiens
Source: miEAA, miRPathDB GO Biological process mature

microRNAs (3):
- hsa-miR-187-3p
- hsa-miR-21-5p
- hsa-miR-31-5p

microRNA set: negative regulation of DNA recombination
